# Microphthalmia syndromic 3

Organism: Homo sapiens
Source: Enrichr library Rare Diseases AutoRIF ARCHS4 Predictions
Set type: genes associated with a disease
Resource: https://amp.pharm.mssm.edu/geneshot/

Genes (200):
AKR1C4 AZGP1P1 ADI1 PROS1 PCSK6 GLYATL1 DAG1 PKDCC ENTPD5 DIO1 SEC16B GPT PHYH ACOT12 KHK SLCO1B1 STRIP2 ITGA7 GJB1 KNG1 ITIH1 UGT3A1 DMPK ANG MTND4P20
RP5-966M1.6 CFHR5 UROC1 GHR GPT2 TMPRSS6 APOC4 ABCB4 NR1I2 CYP2C18 CYP2C9 CYP2D6 SLC2A2 HSD17B2 FTCD AGXT CYP8B1 HGD AMBP CYB5A MFAP3L APOC4-APOC2 ABCG5 CFHR1 FMO3
RASSF8 CPN2 ITIH4 ADH1A SLC22A1 MBL2 TACC2 EHHADH F9 HAO1 KLKB1 AGXT2 METRN SLC10A1 C6 AFM SGCA SALL1 CPB2 PACSIN3 SEMA6C SLC38A3 APCS DPYS GYS2
CDC14B CYP2J2 SERPINA10 PDLIM3 BHMT2 SHMT1 RP4-608O15.3 ALDH7A1 CYP2E1 HRG HPR SLC22A7 ALB CMBL GLYAT ABCG8 HAO2 ADH4 HPD HP SLC27A5 SHROOM3 ANGPTL3 INHBC ALDH4A1
ADH6 ALDH1L1 TAT UGT2B4 RGN RBP5 F2 UGT2B10 F11 CGNL1 SMO PGM1 TCEA3 LGR4 APOA5 CYP4A22 SEC14L2 MTARC2 CYP4A11 MAT1A FXYD1 UGT2B7 TOMM70 MPDZ HABP2
CHD7 PROC VTN HPX CYP3A4 UGT1A9 ORM2 RLBP1 PLA2G12B PLGLB2 NR1H4 ADH1B SERPINC1 F12 EPHX1 FETUB GATM UGT1A4 PIPOX BAAT PON1 TNNT3 F7 MST1 LDHD
TDO2 TOB2 SLC28A1 CES1 ARG1 BCO1 GBP7 MASP2 MYOG SRPK3 F13B ACOX2 G6PC1 DENND2B C8A TSKU TST SERPING1 KLHL41 ABCC6 HSD17B6 DAO APOH BHMT CYP4F2
C8B TMEM98 TSPAN9 CYP2C8 SAA4 TMT1A NAT2 ACSM2B UGT2B15 ORM1 GAMT TNNC2 CYP2A6 PLG ACSM2A SERPINA4 CFHR2 HJV C4BPA SERPINF1 ACSM5 APOC3 CAP2 AADAC C3P1
